Organism: Rattus norvegicus
Source: Rat Genome Database disease ontology annotations
Evidence codes: ISO sequence orthology

Genes annotated directly (2):
- Lrsam1 (leucine rich repeat and sterile alpha motif containing 1): ISO from ClinVar PMID:25741868
- Lztr1 (leucine zipper like post translational regulator 1): ISO from OMIM; ISO from ClinVar PMID:16199547

Disease: schwannomatosis 2
A schwannomatosis that has material basis in germline heterozygous mutation in the LZTR1 gene on chromosome 22q11.2.
Identifier: DOID:0070481
Synonyms: LZTR1-related schwannomatosis; SWN2
Parent terms: is a schwannomatosis
